SLC12A5
Homo sapiens, miEAA, NPInter mature

microRNAs (92):
- hsa-miR-148b-3p
- hsa-miR-623
- hsa-miR-195-3p
- hsa-miR-181a-2-3p
- hsa-miR-1255b-5p
- hsa-miR-877-3p
- hsa-miR-922
- hsa-miR-154-3p
- hsa-miR-1972
- hsa-miR-503-5p
- hsa-miR-1250-5p
- hsa-miR-138-1-3p
- hsa-miR-1267
- hsa-miR-3189-3p
- hsa-miR-34b-3p
- hsa-miR-497-3p
- hsa-miR-564
- hsa-miR-1825
- hsa-miR-449c-3p
- hsa-miR-15a-3p
- hsa-miR-1207-3p
- hsa-miR-4292
- hsa-miR-1204
- hsa-miR-548s
- hsa-miR-2276-3p
- hsa-miR-1291
- hsa-miR-942-5p
- hsa-miR-1226-3p
- hsa-miR-371a-3p
- hsa-miR-4252
- hsa-miR-369-3p
- hsa-miR-1913
- hsa-miR-665
- hsa-miR-4269
- hsa-miR-483-3p
- hsa-miR-3170
- hsa-miR-512-3p
- hsa-miR-3128
- hsa-miR-346
- hsa-miR-3173-3p
- hsa-miR-4279
- hsa-miR-152-3p
- hsa-miR-486-3p
- hsa-miR-4276
- hsa-miR-16-1-3p
- hsa-miR-3199
- hsa-miR-133a-3p
- hsa-miR-342-3p
- hsa-miR-1183
- hsa-miR-3194-5p
- hsa-miR-1197
- hsa-miR-148a-3p
- hsa-miR-183-3p
- hsa-miR-762
- hsa-miR-544a
- hsa-miR-1288-3p
- hsa-miR-211-5p
- hsa-miR-3192-5p
- hsa-miR-424-3p
- hsa-miR-365a-3p
- hsa-miR-298
- hsa-miR-133b
- hsa-miR-631
- hsa-miR-192-3p
- hsa-miR-889-3p
- hsa-miR-1263
- hsa-miR-10b-3p
- hsa-miR-15b-3p
- hsa-miR-657
- hsa-miR-18b-3p
- hsa-miR-487b-3p
- hsa-miR-18a-3p
- hsa-miR-324-3p
- hsa-miR-2278
- hsa-miR-4291
- hsa-miR-487a-3p
- hsa-miR-149-3p
- hsa-miR-139-3p
- hsa-miR-21-3p
- hsa-miR-3177-3p
- hsa-miR-1322
- hsa-miR-637
- hsa-miR-26b-3p
- hsa-miR-204-5p
- hsa-miR-138-2-3p
- hsa-miR-619-3p
- hsa-miR-4259
- hsa-miR-1205
- hsa-miR-1915-3p
- hsa-miR-875-3p
- hsa-miR-30b-3p
- hsa-miR-1255a
